Gene list: targeted
Species: Homo sapiens
Database: Harmonizome dataset GeneRIF Biological Term Annotations
Set type: biological term
Association: gene-biological term associations from literature-supported statements describing functions of genes
Measurement: association by literature curation

Genes (681):
CD28, TLNRD1, RAF1, LEMD3, BRCA1, SEMA6A, SASS6, SMAD7, GBA2, MSTN, VASH1, COL1A2, EGLN3, CALCOCO2, DGCR8, SLF1, CD160, IL15, MIR29A, STOM, MIXL1, E2F1, CNR2, NOTCH1, TLR8,
KAT8, RUNX1, EPM2A, IRF1, TNFSF11, GJA1, RUBCN, CFLAR, GLUD1, NEU1, ANTXR2, NRG1, IL24, SS18, DNAJB2, ALDH1A3, ITGAM, MEF2C, PECAM1, ADORA3, SMAD2, APC, MIR1260B, ROS1, MIR494,
PIK3CG, MIR34A, ACTN4, PRKD1, USP28, NES, PLK1, MUC2, NTRK3, MIR187, EPCAM, MIR124-1, PNPT1, MECOM, STMN2, TLR3, EPHA7, PON1, ANAPC11, RBL2, PKP3, MAFB, CHST1, NDST1, BTRC,
ITGAL, DRD3, PPOX, MIR181C, NLRP3, MIR152, LAMP1, MIR27B, MED12, LMO1, RHO, BACE1, IGF1R, AQP3, MAVS, SMURF1, SNX2, NCOR2, DSG2, FOLH1, MIR21, SLC5A1, CACNA2D2, CTNNB1, TIMELESS,
DDR2, PTPN11, MAP2K4, HDAC2, PARG, ALPP, BIRC5, SPPL2B, ELANE, TRIM5, ANGPT2, TLR9, ETV6, MIR371A, ITCH, SLC17A5, IDE, AR, SPRY2, CXCL11, ESR2, GIT1, JAK2, KLF4, APOL1,
NUMB, SAA1, GHR, MLXIP, ALK, MET, SIN3A, IFNB1, GRM5, BIRC7, SQSTM1, IL10, KAT2B, CDH2, FASN, ANAPC7, GNA13, SHH, BAG1, CDH1, DYNLT1, MIR675, MAPK12, BMI1, MAN2B1,
TNFRSF8, MCC, AHR, SGK1, SERPINE1, MSLN, BRCA2, MIR29C, RPS6, CNTN2, MIR150, EPAS1, HMGB1, MIR449A, BCL2L11, PLAUR, PRNP, CITED4, AGO2, STK11, DNMT3B, CIITA, TBC1D3, HOXA9, DNM1L,
PSIP1, MIR185, PAX8, DIAPH3, MUC16, RPGRIP1, PTK6, CYP19A1, TACR1, ANO10, EML4, PTPA, SNAI1, MAD1L1, KAT2A, MAP3K11, AP1M1, STIM1, STOML1, TPBG, IL7, MYCN, ORC1, SHC1, ORAI1,
HUWE1, PTPN20, BCL2L1, PLEKHG2, DMAP1, GSK3B, DMD, ESCO1, FGFR2, EGR1, SDC4, BRAF, DTX3L, NEWENTRY, PPIA, F12, MAD2L1, P2RY12, MAPK1, ABCC6P1, MAP2K2, PIK3CD, HELLS, TYRO3, TNNI3,
SMOC1, SCRIB, AKTIP, GORASP1, SPI1, BDKRB1, C9orf72, APTX, ERN1, CD33, SMC5, SMAD4, CDK4, ESPN, BCKDHA, PARP9, HDAC1, HIF1A, MITF, KCNJ11, PCBP1, ATF5, MTOR, CLU, TPO,
MTF1, MIR146A, TAP2, MIR342, TOP1, DRD1, IGF1, SMN1, EPB41, MYBBP1A, EWSR1, OTC, KL, CEP164, BCAT1, MGLL, MIR206, PTEN, PPP2CA, SLCO1B1, BCL11A, CTSW, SALL4, EIF4ENIF1, SLC39A4,
DUSP6, PDE4D, MTDH, EPHB4, CCNE1, NGF, AGTR1, TRPA1, VIM, UBL5, CBL, CXCR4, MIR29B2, ABL1, SMC6, BTK, KCNMA1, IL4, CD200R1, IL18, SRC, TGM6, RAPSN, DDHD2, TNFSF10,
SNCA, RHOB, RELA, POSTN, PAK5, FGFR4, RALA, MAP3K9, EDNRA, FUS, HFE, CCL21, OLA1, TLN1, RPTOR, MIR214, IL7R, HTR1A, MIR373, ESCO2, UPRT, CXCL12, COIL, VHL, SLC23A1,
USH1C, COL1A1, RRP1B, LCP2, STAT6, CSF1, IRF3, SIRT1, DICER1, ACTB, MIR15A, NF1, CAND1, CIAPIN1, CREM, IFNG, GAS2L3, NME1, NPY4R, DAO, JUN, MIR22, MIR372, MEN1, CA12,
CAV1, SYT14, RUNX2, MIR365A, HSP90AA1, RAB21, CCKBR, SLC37A4, CDC42, CD4, F8, ABCB6, GRK6, PERP, IL13, PLG, SUMO2, TSLP, ITGB2, PTGER2, DRD5, ROCK1, ALCAM, TSC1, TRRAP,
CTLA4, NEDD1, GNB1, TOP2A, BAD, CCL11, H19, CUL1, CTNND1, HPSE, DOCK8, CRLF2, KLF1, BCL6, BDKRB2, STMN3, CTTN, FAM111A, CREBBP, KLRK1, DROSHA, ICAM1, TAP1, KCNN4, TLR4,
MAPT, CYP27B1, HMOX1, MIR218-1, ATP5F1A, SLC5A5, PTPN1, HRAS, PML, PPP2R1A, PLAT, NFASC, PSMG1, MMP2, SLC22A3, SEMA4D, GSPT1, BIRC3, ANAPC5, MIR874, MSR1, STMN1, SPPL3, TAF15, WWOX,
CD36, LIF, CALCA, MIR613, AFAP1L2, ESR1, EGFR, CPB2, REST, CXCL10, VEGFC, CTBP2, TMPRSS6, CLCA1, FOXM1, POLM, MMP14, MIR145, PTGER4, SLC30A8, ID2, GRN, NTRK1, TRPM1, STAT2,
CDC6, GABRA1, TNFRSF1B, KRT8, FOXO3, TGFA, TPRN, ZNF350, MIR137, FOXC2, NEB, AKT3, SFRP1, IGHD, CDC37, PPARGC1A, ABCB1, DDX20, CASK, CDON, STC1, NFKB1, HSPA5, AGR2, RCHY1,
LAT, DNASE2B, APCS, STAT3, DNMT3A, VEGFA, CYP46A1, PIP5K1C, ITGA5, FBXW7, CNR1, GLI1, CYP17A1, STAT5A, AMH, CD44, EPB41L3, EZH2, GRM1, CHST11, WT1, RUNX3, ASIC1, OS9, PDCD4,
TLR2, ICOS, CCND1, IL6, CFTR, AXL, STAM, CD40, MAP3K8, MIR10A, GAB1, MGMT, NONO, MCAM, KDR, MERTK, CAPN10, SLC9A1, AKT1, CYP2C8, TAPBP, TEK, ALOX12, PRKDC, SMAD3,
L3MBTL4, NF2, BAX, RHOA, PABPC1, MIR133B, MYH9, APOE, PCNA, NACC1, CD274, NFX1, OGG1, DAB2, CRIPTO, SUMO3, MAPK8, ITGA6, FGF2, IL13RA2, MSN, MIR98, GPRASP1, PARP14, TIGAR,
MUC1, CTAG1B, IGF2, EIF2A, SMPD1, LAMA5, NOS3, ASIC4, TP63, TGFB1I1, DPPA3, L1CAM, TNFSF9, MAPK7, ZHX1, BCL2, RPS6KA5, KMT2A, TRAF2, TP73, PLAU, MYC, TM4SF1, MIR200B, PDGFRB,
NEDD4L, DDB1, RNASEL, TOP2B, NEDD9, PTGS2, MIR29B1, COL17A1, PKM, MAP2K1, ERBB3, WEE1, UBE3A, SLC23A2, MIR26B, MINPP1, CERS1, NOMO1, TP53, MTHFR, HGF, KDM4A, GCH1, ERBB2, NTRK2,
CTNNA1, CLEC9A, CLIC4, AGER, C6orf89, TET2, EP300, RDX, SHBG, PROM1, IDH1, ITGAV, ANGPT1, MIR367, DYSF, HSPB1, DUOX2, POLR2A, SOD1, MIR27A, TCF3, FLT3, PBK, MIR188, GFI1,
HGS, MIR329-1, CARM1, DAPK1, MIR665, MIR223, OCA2, MCL1, MIR130B, IL11, PARK7, GNA12, TWIST1, CERK, NSMCE2, KRAS, FOXO1, TUBB3, HTT, CAT, TERT, CASP9, PSEN1, FOLR1, IKBKG,
CD37, MMP1, G6PD, POU5F1, RAD18, DOK7, YAP1, TGFB1, PPP2R3A, CAP1, BCYRN1, XRCC5, ACE, ITGB1, MIR25, SIGMAR1, SLC4A4, AFP, KIT, SAMHD1, NAXD, SLIT2, CASP3, ADORA2A, FLNC,
RP2, PIK3CA, PARP1, SOX2, CDK6, STUB1
